Organism: Bos taurus
Source: Gene Ontology annotations
Aspect: biological process
Evidence codes: IBA biological aspect of ancestor; IEA electronic annotation

Genes annotated directly (1):
- CYP1A2 (cytochrome P450 family 1 subfamily A member 2): involved in, IBA; IEA

Genes annotated directly: involved in, IBA (7):
- CYP1A1 (cytochrome P450 family 1 subfamily A member 1)
- CYP1B1 (cytochrome P450 family 1 subfamily B member 1)
- CYP2C23 (cytochrome P450 family 2 subfamily C member 23)
- CYP2C281 (cytochrome P450 family 2 subfamily C member 281)
- CYP2C282 (cytochrome P450 family 2 subfamily C member 282)
- CYP2C87 (cytochrome P450 family 2 subfamily C member 87)
- CYP2C88 (cytochrome P450 family 2 subfamily C member 88)

Genes annotated directly: involved in, IEA (7):
CRYZ, DPYD, LOC100295687, LOC783879, NR1I2, PRKCE, UPP2

GO term: xenobiotic catabolic process
The chemical reactions and pathways resulting in the breakdown of a xenobiotic compound, a compound foreign to the organism exposed to it, carried out by individual cells. It may be synthesized by another organism (like ampicilin) or it can be a synthetic chemical.
Identifier: GO:0042178
Synonyms: xenobiotic breakdown; xenobiotic catabolism; xenobiotic degradation
Parent terms: is a xenobiotic metabolic process; is a catabolic process
